Organism: Mus musculus
Source: Gene Ontology annotations
Aspect: molecular function
Evidence codes: IBA biological aspect of ancestor; IEA electronic annotation; IMP mutant phenotype; ISO sequence orthology; ISS sequence or structural similarity

Genes annotated directly (6):
- Eme1 (essential meiotic structure-specific endonuclease 1): contributes to, IEA; ISO
- Gen1: enables, ISS; IEA; ISO
- Mus81 (MUS81 structure-specific endonuclease subunit): enables, IEA; IBA; ISO
- Rad51c (RAD51 paralog C): contributes to, IEA; ISO | enables, IMP PMID:17312021
- Slx1b (structure-specific endonuclease subunit SLX1B): enables, IBA; IEA; ISO
- Xrcc3 (X-ray repair complementing 3): contributes to, IEA; ISO

GO term: crossover junction DNA endonuclease activity
Catalysis of the endonucleolytic cleavage at a junction such as a reciprocal single-stranded crossover between two homologous DNA duplexes (Holliday junction).
Identifier: GO:0008821
Synonyms: crossover junction endodeoxyribonuclease activity; crossover junction endoribonuclease activity; endodeoxyribonuclease RUS activity
Parent terms: is a DNA endonuclease activity, producing 3'-phosphomonoesters
